TTLL10 (Homo sapiens): relations recorded in curated interaction databases

TTLL10 interacts with CADPS (BioGRID) [PMID 25416956]; CEP70 (IntAct/BioGRID) [PMID 25416956, 32296183]; CEP76 (IntAct/BioGRID) [PMID 32296183]; FHL3 (IntAct/BioGRID) [PMID 25416956, 32296183]; KRT36 (IntAct/BioGRID) [PMID 32296183]; KRT40 (IntAct/BioGRID) [PMID 25416956]; LZTS2 (IntAct/BioGRID) [PMID 32296183]; MDFI (IntAct/BioGRID) [PMID 25416956, 32296183]; MEOX2 (BioGRID) [PMID 32296183]; MTUS2 (IntAct/BioGRID) [PMID 32296183]; NAP1L1 (IntAct) [PMID 18331838]; PNMA2 (IntAct/BioGRID) [PMID 25416956]; RBPMS (IntAct/BioGRID) [PMID 25416956]; THAP1 (IntAct/BioGRID) [PMID 25416956]; TRIM27 (IntAct/BioGRID) [PMID 25416956]; TRIP6 (IntAct/BioGRID) [PMID 25416956]; USHBP1 (IntAct/BioGRID) [PMID 32296183].